Organism: Homo sapiens
Source: Harmonizome dataset GO Biological Process Annotations 2023
Set type: biological process
Association: gene-biological process associations from curated gene annotations
Measurement: association by literature curation

Genes (2):
CRHBP MGARP

Gene list: cellular response to gonadotropin-releasing hormone
Any process that results in a change in state or activity of a cell (in terms of movement, secretion, enzyme production, gene expression, etc.) as a result of a gonadotropin-releasing hormone stimulus. Gonadotropin-releasing hormone (GnRH) is a peptide hormone responsible for the release of follicle-stimulating hormone (FSH) and luteinizing hormone (LH) from the anterior pituitary. GnRH is synthesized and released by the hypothalamus. (Gene Ontology, GO_0097211)
Link: http://amigo.geneontology.org/amigo/term/GO_0097211
